GO term: GABAergic neuron differentiation
Species: Rattus norvegicus
Database: Gene Ontology annotations
Description: The process in which a neuroblast acquires the specialized structural and functional features of a GABAergic neuron.
Identifier: GO:0097154
Parent terms: is a neuron differentiation
Child terms with annotated genes: cerebellar Purkinje cell differentiation (19); striatal medium spiny neuron differentiation (4); GABAergic neuron differentiation in basal ganglia (1); cerebral cortex GABAergic interneuron differentiation (12)
Aspect: biological process
Evidence codes: IEA electronic annotation; ISO sequence orthology

Genes annotated directly (4):
- Prdm13 (PR/SET domain 13): involved in, ISO
- Gata2 (GATA binding protein 2): acts upstream of or within, ISO
- Inhba (inhibin subunit beta A): involved in, IEA; ISO
- Ulk4 (unc-51 like kinase 4): acts upstream of or within, ISO

Further genes annotated to more specific terms (35):
Ascl1, Top2a, Atp7a, Agtpbp1, Bcl11b, Skor2, Rora, Dlx2, Shank3, Fezf2, Nkx2-1, Drd2, Faim2, Cend1, Rac1, Herc1, Cntn2, Arx, Ttll1, Atxn2, Ttc21b, Rac3, Cacna1a, Lhx1, Foxp2,
Atp2b2, Lhx6, Dlx1, Psap, Lhx5, Ldb1, Drd1, Helt, Zswim6, Slc25a46
